Organism: Xenopus tropicalis
Source: Gene Ontology annotations
Aspect: molecular function
Evidence codes: IEA electronic annotation

Genes annotated directly (2):
- pigm (phosphatidylinositol glycan anchor biosynthesis class M): enables, IEA
- pigv (phosphatidylinositol glycan anchor biosynthesis class V): enables, IEA

GO term: GPI mannosyltransferase activity
Catalysis of the transfer of an alpha-D-mannosyl residue from dolichol-P-mannose to GlcN-acyl-PI bearing 0-3 mannoses during formation of the GPI precursor.
Identifier: GO:0004376
Synonyms: glycolipid mannosyl transferase activity
Parent terms: is a mannosyltransferase activity
Child terms with annotated genes: dol-P-Man:GlcN-acyl-PI alpha-1,4-mannosyltransferase activity (1)
